Motor Cortex-cluster-FGFR3+ PLCG1+ Layer 1-6 Astrocyte
Homo sapiens, Enrichr library Azimuth 2023

Set type: marker genes of a cell type
Resource: https://azimuth.hubmapconsortium.org/

Genes (9):
PLCG1, ETNPPL, PLCB1, COL5A3, PRODH, GJA1, NDRG2, HPSE2, SLCO1C1
